Organism: Arabidopsis thaliana
Source: Gene Ontology annotations
Aspect: cellular component
Evidence codes: IBA biological aspect of ancestor

Genes annotated directly (1):
- PNT1 (mannosyltransferase family protein): part of, IBA

GO term: glycosylphosphatidylinositol-mannosyltransferase I complex
A protein complex that is involved in the transfer of the four mannoses in the GPI-anchor precursor. In yeast S. cerevisiae this complex consists of Pbn1p and Gpi14p and in rat this complex consists of PIG-X and PIG-M.
Identifier: GO:1990529
Parent terms: is a mannosyltransferase complex; is a endoplasmic reticulum protein-containing complex
